RPS25
Homo sapiens, miEAA, miRTarBase mature

microRNAs (3):
hsa-miR-92a-3p, hsa-miR-16-5p, hsa-miR-218-5p
